# sensory organ morphogenesis

Organism: Macaca mulatta
Source: Gene Ontology annotations
Aspect: biological process
Evidence codes: IEA electronic annotation

Morphogenesis of a sensory organ. A sensory organ is defined as a tissue or set of tissues that work together to receive and transmit signals from external or internal stimuli. Morphogenesis is the process in which anatomical structures are generated and organized. Organs are commonly observed as visibly distinct structures, but may also exist as loosely associated clusters of cells that work together to perform a specific function or functions.

Genes annotated directly (1):
- MYO7A (myosin VIIA): involved in, IEA

Further genes annotated to more specific terms (96):
- ATF4 (activating transcription factor 4)
- ATP6V1B1 (ATPase H+ transporting V1 subunit B1)
- ATP8A2 (ATPase phospholipid transporting 8A2)
- C11H12orf57 (chromosome 11 C12orf57 homolog)
- CALB1 (calbindin 1)
- CHD7 (chromodomain helicase DNA binding protein 7)
- CLRN2 (clarin 2)
- COL5A1 (collagen type V alpha 1 chain)
- COL5A2 (collagen type V alpha 2 chain)
- CRB1 (crumbs cell polarity complex component 1)
- CRB2 (crumbs cell polarity complex component 2)
- CYP26B1 (cytochrome P450 family 26 subfamily B member 1)
- DLL1 (delta like canonical Notch ligand 1)
- DZANK1 (double zinc ribbon and ankyrin repeat domains 1)
- EDNRA (endothelin receptor type A)
- EFEMP1 (EGF containing fibulin extracellular matrix protein 1)
- EPHA2 (EPH receptor A2)
- EPHB2 (EPH receptor B2)
- EYA1 (EYA transcriptional coactivator and phosphatase 1)
- FBN1 (fibrillin 1)
- FBN2 (fibrillin 2)
- FOXE3 (forkhead box E3)
- FOXF2 (forkhead box F2)
- FOXN4 (forkhead box N4)
- FZD5 (frizzled class receptor 5)
- GSC (goosecoid homeobox)
- HDAC1 (histone deacetylase 1)
- HIPK1 (homeodomain interacting protein kinase 1)
- HIPK2 (homeodomain interacting protein kinase 2)
- HOXA1 (homeobox A1)
- HPN (hepsin)
- IFT122 (intraflagellar transport 122)
- INTU (inturned planar cell polarity protein)
- KCNQ1 (potassium voltage-gated channel subfamily Q member 1)
- KDM2B (lysine demethylase 2B)
- LCTL (lactase like)
- LHX1 (LIM homeobox 1)
- LOC696443
- LRIG1 (leucine rich repeats and immunoglobulin like domains 1)
- LRP5 (LDL receptor related protein 5)
- MEGF11 (multiple EGF like domains 11)
- MFAP2 (microfibril associated protein 2)
- MFAP5 (microfibril associated protein 5)
- MYO3B (myosin IIIB)
- MYO6 (myosin VI)
- NECTIN1 (nectin cell adhesion molecule 1)
- NECTIN3 (nectin cell adhesion molecule 3)
- NEUROG1 (neurogenin 1)
- NIPBL (NIPBL cohesin loading factor)
- NOG (noggin)
- NRL (neural retina leucine zipper)
- OSR1 (odd-skipped related transcription factor 1)
- OTOP1 (otopetrin 1)
- PAX6 (paired box 6)
- PHACTR4 (phosphatase and actin regulator 4)
- PITX2 (paired like homeodomain 2)
- PLS1 (plastin 1)
- POU3F4 (POU class 3 homeobox 4)
- PROM1 (prominin 1)
- PROX1 (prospero homeobox 1)
- PROX2 (prospero homeobox 2)
- PTF1A (pancreas associated transcription factor 1a)
- PTPRM (protein tyrosine phosphatase receptor type M)
- RBP4 (retinol binding protein 4)
- RDH13 (retinol dehydrogenase 13)
- RORB (RAR related orphan receptor B)
- RS1 (retinoschisin 1)
- SAMD7 (sterile alpha motif domain containing 7)
- SDK2 (sidekick cell adhesion molecule 2)
- SIX1 (SIX homeobox 1)
- SIX3 (SIX homeobox 3)
- SIX4 (SIX homeobox 4)
- SOBP (sine oculis binding protein homolog)
- SOD1 (superoxide dismutase 1)
- SOX11 (SRY-box transcription factor 11)
- SOX4 (SRY-box transcription factor 4)
- SOX9 (SRY-box transcription factor 9)
- SPARC (secreted protein acidic and cysteine rich)
- STRA6 (signaling receptor and transporter of retinol STRA6)
- SVEP1 (sushi, von Willebrand factor type A, EGF and pentraxin domain containing 1)
- TBX2 (T-box transcription factor 2)
- TBX3 (T-box transcription factor 3)
- TDRD7 (tudor domain containing 7)
- TENM3 (teneurin transmembrane protein 3)
- TFAP2B (transcription factor AP-2 beta)
- TH (tyrosine hydroxylase)
- THY1 (Thy-1 cell surface antigen)
- TIFAB (TIFA inhibitor)
- TMIE (transmembrane inner ear)
- TPRN (taperin)
- TSPAN12 (tetraspanin 12)
- TTC39C (tetratricopeptide repeat domain 39C)
- WDPCP (WD repeat containing planar cell polarity effector)
- WHRN (whirlin)
- ZHX2 (zinc fingers and homeoboxes 2)
- ZIC3 (Zic family member 3)

Identifier: GO:0090596
Parent terms: is a animal organ morphogenesis; part of sensory organ development
Child terms with annotated genes: ear morphogenesis (35); nose morphogenesis (1); tongue morphogenesis (6); eye morphogenesis (59)
